Organism: Homo sapiens
Source: miEAA, NPInter mature

microRNAs (2):
hsa-miR-340-5p, hsa-miR-410-3p

microRNA set: RP11-527F13.1
